microRNA set: response to intra-S DNA damage checkpoint signaling (GO:0072429)
Species: Homo sapiens
Database: miEAA, GO Annotations indirect mature

microRNAs (68):
hsa-miR-1207-3p hsa-miR-1227-3p hsa-miR-124-3p hsa-miR-1247-3p hsa-miR-1291 hsa-miR-1343-3p hsa-miR-137-3p hsa-miR-141-5p hsa-miR-155-5p hsa-miR-192-5p hsa-miR-215-5p hsa-miR-221-5p hsa-miR-25-3p hsa-miR-25-5p hsa-miR-299-5p hsa-miR-29b-2-5p hsa-miR-3074-5p hsa-miR-3124-3p hsa-miR-3133 hsa-miR-3163 hsa-miR-32-5p hsa-miR-328-3p hsa-miR-340-5p hsa-miR-3606-3p hsa-miR-361-3p
hsa-miR-363-3p hsa-miR-367-3p hsa-miR-374a-3p hsa-miR-377-5p hsa-miR-4252 hsa-miR-4268 hsa-miR-4286 hsa-miR-4448 hsa-miR-4537 hsa-miR-455-3p hsa-miR-4691-5p hsa-miR-5002-3p hsa-miR-513a-3p hsa-miR-513c-3p hsa-miR-5186 hsa-miR-548a-3p hsa-miR-548ar-3p hsa-miR-548az-3p hsa-miR-548e-3p hsa-miR-548f-3p hsa-miR-550b-2-5p hsa-miR-5582-3p hsa-miR-5589-3p hsa-miR-6072 hsa-miR-6086
hsa-miR-6499-3p hsa-miR-6516-5p hsa-miR-658 hsa-miR-659-3p hsa-miR-6729-3p hsa-miR-6749-3p hsa-miR-6772-3p hsa-miR-6775-3p hsa-miR-6783-3p hsa-miR-6792-3p hsa-miR-6851-3p hsa-miR-6891-3p hsa-miR-7152-5p hsa-miR-744-5p hsa-miR-8073 hsa-miR-877-3p hsa-miR-92a-3p hsa-miR-92b-3p
